# PMC11732233-mmc1.pdf-395-L3MBTL1_L3MBTL1

Organism: Homo sapiens
Source: Harmonizome dataset Rummagene Transcription Factor Associations 2026
Set type: transcription factor
Association: gene-transcription factor associations from automated text-mining of biomedical literature
Measurement: association by text-mining

Genes (45):
ADCY3, ARNT, ATP1B2, CACNA1I, CAPN10, CCDC57, COL5A1, CREB3L1, CRTC1, CSF2RB, DHCR24, DHFR, DTNB, ENDOG, FBXL14, FZR1, GFAP, HAPSTR1, HR, IGSF9B, IL17RB, ING2, L1CAM, MCM7, MLXIP,
NCAM1, NCDN, NKX3-1, NUCB2, OAS2, OR1D5, PAWR, PBXIP1, PDLIM1, PRKD2, RBFOX2, REPS1, SETD2, SHPK, SIRPG, SPI1, STAT2, TELO2, WNT10B, ZNF174

Study: PMC11732233
